microRNA set: GO0005487 nucleocytoplasmic transporter activity
Species: Homo sapiens
Database: miEAA, miRWalk GO mature

microRNAs (25):
- hsa-miR-324-5p
- hsa-miR-26b-5p
- hsa-miR-181a-5p
- hsa-let-7b-5p
- hsa-miR-1224-5p
- hsa-miR-155-5p
- hsa-miR-24-3p
- hsa-miR-1301-3p
- hsa-let-7c-5p
- hsa-miR-93-5p
- hsa-miR-615-3p
- hsa-miR-34a-5p
- hsa-miR-186-5p
- hsa-miR-484
- hsa-miR-93-3p
- hsa-miR-193b-3p
- hsa-miR-15b-5p
- hsa-miR-423-3p
- hsa-miR-16-5p
- hsa-miR-1914-5p
- hsa-miR-375-3p
- hsa-miR-373-3p
- hsa-miR-1-3p
- hsa-let-7a-5p
- hsa-miR-125a-3p
